felbamate
Homo sapiens, DSigDB

Evidence: approved drug, ChEMBL activity

Targets (5):
- CYP1A2 (cytochrome P450 family 1 subfamily A member 2)
- CYP3A4 (cytochrome P450 family 3 subfamily A member 4)
- CYP2C9 (cytochrome P450 family 2 subfamily C member 9)
- CYP2D6 (cytochrome P450 family 2 subfamily D member 6 (gene/pseudogene)): AC50 794.33 nM; Potency 794.3 nM
- CYP2C19 (cytochrome P450 family 2 subfamily C member 19)
